Organism: Schizosaccharomyces pombe
Source: PomBase single-locus phenotype annotations

Genes whose perturbation gives this phenotype (1):
- sno530 (ncRNA): sno530delta (deletion, gel electrophoresis) PMID:37403782

Phenotype: abolished U6 2'-O-snRNA methylation at residue A64
A cellular process phenotype observed in the vegetative growth phase of the life cycle in which posttranscriptional addition of a methyl group to the 2'-oxygen atom of the adenine residue at position 64 in an U6 snRNA molecule is abolished.
Identifier: FYPO:0008109
Parent terms: is a abolished U6 2'-O-snRNA methylation
